microRNA set: PRIM2
Species: Homo sapiens
Database: miEAA, NPInter mature

microRNAs (14):
hsa-miR-526b-3p hsa-miR-876-5p hsa-miR-6884-5p hsa-miR-140-3p hsa-miR-20b-3p hsa-miR-93-3p hsa-miR-3529-5p hsa-miR-106a-3p hsa-miR-519d-3p hsa-miR-379-3p hsa-miR-485-3p hsa-miR-106b-3p hsa-miR-3118 hsa-miR-3167
